Organism: Bos taurus
Source: Gene Ontology annotations
Aspect: biological process
Evidence codes: IBA biological aspect of ancestor; IEA electronic annotation; ISS sequence or structural similarity

Genes annotated directly (6):
- ATAD2 (ATPase family AAA domain containing 2): involved in, IBA
- ATAD2B (ATPase family AAA domain containing 2B): involved in, IBA
- GRWD1 (glutamate rich WD repeat containing 1): involved in, ISS
- H2BC1 (H2B clustered histone 1): involved in, IEA
- SSRP1 (structure specific recognition protein 1): involved in, IEA
- TNP1 (transition protein 1): involved in, ISS; IEA

GO term: nucleosome disassembly
The controlled breakdown of nucleosomes, the beadlike structural units of eukaryotic chromatin composed of histones and DNA.
Identifier: GO:0006337
Parent terms: is a protein-DNA complex disassembly; is a nucleosome organization
